# Acrodermatitis

Organism: Homo sapiens
Source: Enrichr library Rare Diseases GeneRIF ARCHS4 Predictions
Set type: genes associated with a disease
Resource: https://www.ncbi.nlm.nih.gov/gene/about-generif

Genes (200):
A2ML1, AACS, ABCA12, AC025335.1, AC027682.1, AC156455.2, ACP7, ALOX12B, ALOXE3, AP006285.1, AP006285.2, AP4S1, ARPIN, ASPRV1, BMS1P2, BMS1P7, BNIPL, BPIFC, C15orf40, C2orf92, C6orf132, CA5A, CALML5, CARD18, CASP14,
CCDC200, CDSN, CERS3, CNFN, CRCT1, CRNN, CSPG4P10, CSPG4P11, CTC-518B2.8, CTD-2547E10.6, CWH43, DEFB4A, DEFB4B, DMKN, DSC1, DSC3, DSG1, DUXAP9, ECM1, EHF, ENPP7P4, EPN3, FAM25A, FAM25BP, FER1L5,
FLG, FOLH1, FUT2, GABPB2, GJB2, GJB6, GLTP, GRHL3, GSDMA, GSDMC, HFE, HMGN2P46, HSD3B7, IL36B, IL36G, IQANK1, ITPRIPL2, IVL, IZUMO2, KLC3, KLK10, KLK13, KLK7, KPLCE, KPRP,
KRT1, KRT10, KRT16, KRT6A, KRT6B, KRT6C, KRT78, KRTDAP, LCE1A, LCE1B, LCE1C, LCE1E, LCE1F, LCE2A, LCE2B, LCE2C, LCE2D, LCE3D, LCE3E, LCE6A, LGALS7, LGALS7B, LINC00674, LORICRIN, LRRC8E,
LTBR, LY6G6C, LYPD3, LYPD5, MALL, MANSC1, MPLKIP, MS4A10, MUC22, MUC7, NCCRP1, NLRP10, OPA3, PEX26, PGLYRP3, PGLYRP4, PI3, PLA2G15, PLA2G2F, PLA2G4D, PLA2G4E, PLA2G4F, POF1B, PPL, PRSS27,
PRXL2C, PTCHD3P1, RDH13, RNASE7, RNF223, RNF39, RP1-20N18.10, RP11-2I17.1, RP11-307A17.2, RP11-343C2.9, RP11-347C12.3, RP11-382B18.5, RP11-403I13.4, RP11-586D19.1, RP3-499B10.3, S100A7, S100A7A, SACK1C, SACK1F, SBF2, SBSN, SCAND2P, SDR9C7, SERPINB12, SERPINB4,
SERPINB7, SLC10A6, SLC15A1, SLC33A1, SLC35E3, SLC50A1, SLURP1, SMIM31, SPINK5, SPIRE2, SPNS1, SPRR1A, SPRR1B, SPRR2A, SPRR2B, SPRR2D, SPRR2E, SPRR2F, SPRR2G, SPRR3, STEAP2, SULT2B1, TCF23, TGM1, TGM3,
TINCR, TLCD2, TMEM120B, TMEM134, TMEM184A, TMEM213, TMEM236, TMEM86A, TMPRSS13, TRAF3IP2, TRIM73, TRIOBP, TRPM4, TRPV3, TSLIG3C, TTC22, TTC39B, TXNRD2, UEVLD, VPS11, WFDC12, WFDC5, ZDHHC24, ZNF556, ZNF750
